Relations of Homo sapiens DNAJC22 in MSigDB transcription factor motif sets, through Pathway Commons

DNAJC22 has its expression controlled by EBF2; FOXA1; FOXO4; HNF4A; LEF1; MAZ; PAX5; SRY; YY1; ZBTB14; ZEB1.